Organism: Homo sapiens
Source: Harmonizome dataset GO Biological Process Annotations 2023
Set type: biological process
Association: gene-biological process associations from curated gene annotations
Measurement: association by literature curation

Genes (28):
- PARK7 (Parkinsonism associated deglycase)
- NIBAN2 (niban apoptosis regulator 2)
- SIN3A (SIN3 transcription regulator family member A)
- IGF1 (insulin like growth factor 1)
- NSD1 (nuclear receptor binding SET domain protein 1)
- MSX2 (msh homeobox 2)
- PER2 (period circadian regulator 2)
- POU4F1 (POU class 4 homeobox 1)
- POU4F2 (POU class 4 homeobox 2)
- ZNF675 (zinc finger protein 675)
- H1-0 (H1.0 linker histone)
- HEY1 (hes related family bHLH transcription factor with YRPW motif 1)
- RNF220 (ring finger protein 220)
- TGFB1 (transforming growth factor beta 1)
- MAD2L2 (mitotic arrest deficient 2 like 2)
- TWIST1 (twist family bHLH transcription factor 1)
- TRAF6 (TNF receptor associated factor 6)
- GATA3 (GATA binding protein 3)
- TRIM6 (tripartite motif containing 6)
- NEUROD1 (neuronal differentiation 1)
- RB1 (RB transcriptional corepressor 1)
- DOT1L (DOT1 like histone lysine methyltransferase)
- HAND2 (heart and neural crest derivatives expressed 2)
- ZBTB7A (zinc finger and BTB domain containing 7A)
- GATA1 (GATA binding protein 1)
- ZC4H2 (zinc finger C4H2-type containing)
- SOX11 (SRY-box transcription factor 11)
- HEY2 (hes related family bHLH transcription factor with YRPW motif 2)

Gene list: regulation of transcription regulatory region DNA binding
Any process that modulates the frequency, rate or extent of transcription regulatory region DNA binding. (Gene Ontology, GO_2000677)
Link: http://amigo.geneontology.org/amigo/term/GO_2000677
